GO term: alpha-1,6-mannosyltransferase activity
Species: Mus musculus
Database: Gene Ontology annotations
Description: Catalysis of the transfer of a mannose residue to an oligosaccharide, forming an alpha-(1->6) linkage.
Identifier: GO:0000009
Synonyms: 1,6-alpha-mannosyltransferase activity
Parent terms: is a mannosyltransferase activity
Child terms with annotated genes: dol-P-Man:Man(7)GlcNAc(2)-PP-Dol alpha-1,6-mannosyltransferase activity (1); GDP-Man:Man(2)GlcNAc(2)-PP-Dol alpha-1,6-mannosyltransferase activity (1); dol-P-Man:Man(1)GlcN-acyl-PI alpha-1,6-mannosyltransferase activity (1)
Aspect: molecular function
Evidence codes: IBA biological aspect of ancestor; IEA electronic annotation; ISO sequence orthology

Genes annotated directly (2):
- Alg12 (ALG12 alpha-1,6-mannosyltransferase): enables, IBA
- Pigv (phosphatidylinositol glycan anchor biosynthesis, class V): enables, IEA; ISO

Further genes annotated to more specific terms (1):
Alg2
